Organism: Gallus gallus
Source: Gene Ontology annotations
Aspect: molecular function
Evidence codes: IBA biological aspect of ancestor; IEA electronic annotation

Genes annotated directly (1):
- PHYH: enables, IEA; IBA

GO term: phytanoyl-CoA dioxygenase activity
Catalysis of the reaction: 2-oxoglutarate + O2 + phytanoyl-CoA = 2-hydroxyphytanoyl-CoA + CO2 + succinate.
Identifier: GO:0048244
Parent terms: is a 2-oxoglutarate-dependent dioxygenase activity
